# early-onset sutural cataract

Organism: Homo sapiens
Source: GenCC gene-disease validity submissions

Genes (6):
- BFSP2 (beaded filament structural protein 2): supportive (autosomal dominant, Orphanet) PMID:17200662
- CRYBA1 (crystallin beta A1): supportive (autosomal dominant, Orphanet) PMID:9788845
- CRYBB2 (crystallin beta B2): supportive (autosomal dominant, Orphanet) PMID:11424921
- CRYGS (crystallin gamma S): supportive (autosomal dominant, Orphanet) PMID:16141006 PMID:18587492
- GJA8 (gap junction protein alpha 8): supportive (autosomal dominant, Orphanet) PMID:18587493
- MIP (major intrinsic protein of lens fiber): supportive (autosomal dominant, Orphanet) PMID:20361015 PMID:24405844

Identifier: MONDO:0020372
